Organism: Homo sapiens
Source: miEAA, GO Annotations indirect mature

microRNAs (406):
hsa-miR-6777-5p, hsa-miR-8052, hsa-miR-34b-3p, hsa-miR-1910-3p, hsa-miR-3689b-3p, hsa-miR-658, hsa-miR-301b-3p, hsa-miR-484, hsa-miR-3664-3p, hsa-miR-764, hsa-miR-4717-5p, hsa-miR-4725-5p, hsa-miR-4731-5p, hsa-miR-520b-3p, hsa-miR-4692, hsa-miR-4755-3p, hsa-miR-3613-3p, hsa-miR-6515-3p, hsa-miR-532-3p, hsa-miR-30b-3p, hsa-let-7c-5p, hsa-miR-218-5p, hsa-miR-4772-3p, hsa-miR-6779-5p, hsa-miR-4733-3p,
hsa-miR-4478, hsa-miR-6832-3p, hsa-miR-4779, hsa-miR-6746-5p, hsa-miR-6721-5p, hsa-miR-661, hsa-let-7b-5p, hsa-miR-7106-5p, hsa-miR-1827, hsa-miR-372-5p, hsa-miR-599, hsa-miR-6499-5p, hsa-miR-106a-3p, hsa-miR-149-5p, hsa-miR-6507-3p, hsa-miR-10a-5p, hsa-miR-619-5p, hsa-miR-320b, hsa-miR-4650-5p, hsa-miR-5011-3p, hsa-miR-301a-3p, hsa-miR-759, hsa-miR-181d-5p, hsa-miR-32-5p, hsa-miR-4675,
hsa-miR-6722-5p, hsa-miR-516b-3p, hsa-miR-1587, hsa-miR-3170, hsa-miR-4258, hsa-miR-518c-5p, hsa-miR-6771-5p, hsa-miR-181b-5p, hsa-miR-627-3p, hsa-miR-205-3p, hsa-miR-373-5p, hsa-miR-7151-3p, hsa-miR-4775, hsa-miR-365b-5p, hsa-miR-6720-3p, hsa-miR-552-3p, hsa-miR-4327, hsa-miR-4481, hsa-miR-4722-5p, hsa-miR-3620-5p, hsa-miR-6785-5p, hsa-miR-548ah-3p, hsa-miR-4714-5p, hsa-miR-4436b-3p, hsa-miR-590-5p,
hsa-miR-30c-2-3p, hsa-miR-4767, hsa-miR-1-3p, hsa-miR-7843-5p, hsa-miR-4492, hsa-miR-6829-5p, hsa-miR-4740-3p, hsa-miR-203a-3p, hsa-miR-29a-3p, hsa-miR-425-3p, hsa-miR-4503, hsa-miR-520c-3p, hsa-miR-373-3p, hsa-miR-6851-5p, hsa-miR-519d-3p, hsa-miR-4304, hsa-miR-7155-5p, hsa-miR-7162-5p, hsa-miR-3145-5p, hsa-miR-3129-5p, hsa-miR-3689d, hsa-miR-1207-5p, hsa-miR-371b-5p, hsa-miR-548bb-3p, hsa-miR-548aw,
hsa-miR-6737-5p, hsa-miR-6872-3p, hsa-miR-26b-5p, hsa-miR-4742-3p, hsa-miR-155-3p, hsa-miR-149-3p, hsa-miR-324-3p, hsa-miR-106a-5p, hsa-miR-6855-5p, hsa-miR-25-5p, hsa-miR-335-5p, hsa-miR-3929, hsa-miR-513b-5p, hsa-miR-25-3p, hsa-miR-1303, hsa-miR-4266, hsa-miR-4684-5p, hsa-miR-6732-3p, hsa-miR-3919, hsa-miR-650, hsa-miR-7113-5p, hsa-miR-4531, hsa-miR-5589-5p, hsa-miR-423-5p, hsa-miR-6753-5p,
hsa-miR-4252, hsa-miR-5787, hsa-miR-1323, hsa-miR-6754-5p, hsa-miR-548x-3p, hsa-miR-3145-3p, hsa-miR-6879-5p, hsa-miR-20a-5p, hsa-miR-518a-5p, hsa-miR-1224-3p, hsa-miR-4700-3p, hsa-miR-6893-5p, hsa-miR-6747-5p, hsa-miR-320a-3p, hsa-miR-3182, hsa-miR-33b-5p, hsa-miR-520e-3p, hsa-miR-3122, hsa-miR-6504-3p, hsa-miR-660-3p, hsa-miR-4632-5p, hsa-miR-3925-5p, hsa-miR-4664-5p, hsa-miR-4741, hsa-miR-548p,
hsa-miR-548ae-3p, hsa-miR-363-3p, hsa-miR-21-5p, hsa-miR-548d-3p, hsa-miR-615-3p, hsa-miR-548aq-3p, hsa-miR-198, hsa-miR-371a-5p, hsa-miR-5699-3p, hsa-miR-485-5p, hsa-miR-3650, hsa-miR-5001-5p, hsa-miR-8085, hsa-miR-7856-5p, hsa-miR-6819-5p, hsa-miR-4719, hsa-miR-6890-5p, hsa-miR-6878-5p, hsa-miR-4443, hsa-miR-608, hsa-miR-296-3p, hsa-miR-193b-5p, hsa-miR-6788-5p, hsa-miR-3192-5p, hsa-miR-33a-5p,
hsa-miR-1268b, hsa-miR-520g-3p, hsa-miR-3671, hsa-miR-1304-5p, hsa-miR-6889-3p, hsa-miR-542-3p, hsa-miR-6812-5p, hsa-miR-548aj-3p, hsa-miR-6792-5p, hsa-miR-377-5p, hsa-miR-7851-3p, hsa-miR-4745-5p, hsa-miR-4651, hsa-miR-22-5p, hsa-miR-6890-3p, hsa-miR-548o-3p, hsa-miR-6884-5p, hsa-miR-548as-3p, hsa-miR-5586-3p, hsa-miR-744-5p, hsa-miR-4728-5p, hsa-miR-4659b-3p, hsa-miR-4773, hsa-miR-4269, hsa-miR-93-3p,
hsa-miR-27a-3p, hsa-miR-520h, hsa-miR-4512, hsa-miR-6778-3p, hsa-miR-34a-5p, hsa-miR-221-3p, hsa-miR-5579-3p, hsa-miR-6511a-5p, hsa-miR-92b-3p, hsa-miR-548am-3p, hsa-miR-616-5p, hsa-miR-6765-5p, hsa-miR-6500-3p, hsa-miR-4647, hsa-miR-6799-5p, hsa-miR-4295, hsa-miR-4656, hsa-miR-4735-5p, hsa-miR-4257, hsa-miR-5000-3p, hsa-miR-3689c, hsa-miR-4742-5p, hsa-miR-6515-5p, hsa-miR-1305, hsa-miR-4768-3p,
hsa-miR-23b-3p, hsa-miR-548ay-3p, hsa-miR-3155b, hsa-miR-302b-3p, hsa-miR-5690, hsa-miR-6513-5p, hsa-miR-7160-5p, hsa-miR-6857-5p, hsa-miR-663a, hsa-miR-520a-5p, hsa-miR-144-3p, hsa-miR-17-5p, hsa-miR-3130-5p, hsa-miR-490-3p, hsa-miR-20b-5p, hsa-miR-550b-2-5p, hsa-miR-516a-3p, hsa-miR-302c-3p, hsa-miR-181c-5p, hsa-miR-27b-3p, hsa-miR-4498, hsa-miR-92a-3p, hsa-miR-548ac, hsa-miR-514a-5p, hsa-miR-6516-5p,
hsa-miR-4695-5p, hsa-miR-505-3p, hsa-miR-525-5p, hsa-miR-30a-5p, hsa-miR-3973, hsa-miR-652-5p, hsa-miR-199a-3p, hsa-miR-6715b-5p, hsa-miR-940, hsa-miR-1244, hsa-miR-548j-3p, hsa-miR-1260a, hsa-miR-6883-5p, hsa-miR-455-3p, hsa-miR-6840-3p, hsa-miR-181a-5p, hsa-miR-365a-5p, hsa-miR-152-3p, hsa-miR-505-5p, hsa-miR-15a-5p, hsa-miR-548c-3p, hsa-miR-4426, hsa-miR-607, hsa-miR-590-3p, hsa-miR-342-5p,
hsa-miR-150-5p, hsa-miR-3666, hsa-miR-4482-5p, hsa-miR-1288-5p, hsa-miR-4434, hsa-miR-16-5p, hsa-miR-4662b, hsa-miR-216b-3p, hsa-miR-5193, hsa-miR-1273h-5p, hsa-miR-3612, hsa-miR-186-3p, hsa-miR-491-5p, hsa-miR-4516, hsa-miR-3157-5p, hsa-miR-6778-5p, hsa-miR-6735-5p, hsa-miR-383-3p, hsa-miR-30c-1-3p, hsa-miR-1296-5p, hsa-miR-16-1-3p, hsa-miR-10b-5p, hsa-miR-6731-5p, hsa-miR-510-5p, hsa-miR-610,
hsa-miR-6808-5p, hsa-miR-367-3p, hsa-miR-3155a, hsa-miR-548l, hsa-miR-4485-5p, hsa-miR-193b-3p, hsa-miR-23a-3p, hsa-miR-1909-3p, hsa-miR-2909, hsa-miR-548at-5p, hsa-miR-372-3p, hsa-miR-6134, hsa-miR-545-3p, hsa-miR-454-3p, hsa-miR-5702, hsa-miR-339-5p, hsa-miR-4514, hsa-miR-3685, hsa-miR-585-3p, hsa-miR-1296-3p, hsa-miR-2114-3p, hsa-miR-526b-3p, hsa-miR-7160-3p, hsa-miR-130a-3p, hsa-miR-8485,
hsa-miR-1972, hsa-miR-7109-3p, hsa-miR-4522, hsa-miR-216a-5p, hsa-miR-6499-3p, hsa-miR-6823-3p, hsa-miR-6787-3p, hsa-miR-2467-3p, hsa-miR-6895-3p, hsa-miR-6736-3p, hsa-miR-4436a, hsa-miR-5694, hsa-miR-4286, hsa-miR-335-3p, hsa-miR-4790-3p, hsa-miR-450a-1-3p, hsa-miR-3913-5p, hsa-miR-665, hsa-miR-652-3p, hsa-miR-130b-3p, hsa-miR-5703, hsa-miR-1247-3p, hsa-miR-548z, hsa-miR-520d-3p, hsa-miR-183-5p,
hsa-miR-4438, hsa-miR-1227-3p, hsa-miR-6722-3p, hsa-miR-512-3p, hsa-miR-4715-3p, hsa-miR-7977, hsa-miR-527, hsa-miR-106b-5p, hsa-miR-6787-5p, hsa-miR-4649-3p, hsa-miR-4270, hsa-miR-1268a, hsa-miR-378g, hsa-miR-6895-5p, hsa-miR-6086, hsa-miR-199b-3p, hsa-miR-4659a-3p, hsa-miR-548h-3p, hsa-miR-500b-3p, hsa-miR-1304-3p, hsa-miR-4763-3p, hsa-miR-7-5p, hsa-miR-3675-5p, hsa-miR-6880-5p, hsa-miR-125b-5p,
hsa-miR-302d-3p, hsa-miR-1233-5p, hsa-miR-1260b, hsa-miR-4486, hsa-miR-6807-5p, hsa-miR-3161, hsa-miR-877-3p, hsa-miR-4421, hsa-miR-4450, hsa-miR-4441, hsa-miR-593-3p, hsa-miR-3614-5p, hsa-miR-520a-3p, hsa-miR-302a-3p, hsa-miR-1908-5p, hsa-miR-671-3p, hsa-miR-125a-5p, hsa-miR-6780a-5p, hsa-miR-3689a-3p, hsa-miR-4505, hsa-miR-762, hsa-miR-3199, hsa-miR-302e, hsa-miR-887-5p, hsa-miR-409-3p,
hsa-miR-93-5p, hsa-miR-4293, hsa-miR-548at-3p, hsa-miR-3190-5p, hsa-miR-6818-3p, hsa-miR-4684-3p

microRNA set: positive regulation of DNA methylation-dependent heterochromatin formation (GO:0090309)
